Organism: Rattus norvegicus
Source: Gene Ontology annotations
Aspect: biological process
Evidence codes: ISO sequence orthology

Genes annotated directly (1):
- Cd274 (CD274 molecule): involved in, ISO

Further genes annotated to more specific terms (89):
Mir181a-1, Mir125b2, Lgals5, Gas6, Fxr1, Rad21, Mir132, Thbs1, Tlr6, Mir185, Irak3, Nfkbil1, Errfi1, Syt11, Mir204, Hdac3, Sirpa, Ilrun, Ghrl, Il10, Sirt1, Chrna7, Mir140, Ptpn6, Mir101-2,
Arrb2, Mir130a, Foxp3, Selenos, Mir125b1, C5ar2, Ptger4, Ptger2, Arg2, Slamf1, Nr1h4, Axl, Cactin, Cx3cl1, Mir101a, H19, Mir494, Mir708, Mc1r, Igf1, Ghsr, Mir154, Gpnmb, Havcr2, Dicer1,
Lbp, Gstp1, Cd24, Clec4a3, Mir181a2, Tlr4, Bpi, Gdnf, Il27ra, Orm1, Rara, Hsf1, Mir98, Vsir, Nlrc3, Twist2, Lilrb4, Gpr18, Elf4, Il4, Trem2, Tspo, Flt3, Zc3h12a, Mir488,
Clec4a, Akap8, Nod2, Mir105, Twist1, Bcl3, Ptpn22, Acp5, Tnfaip3, Cidea, Pomc, Mir181c, Cd33, Adipoq

GO term: negative regulation of tumor necrosis factor superfamily cytokine production
Any process that stops, prevents or reduces the frequency, rate or extent of tumor necrosis factor superfamily cytokine production.
Identifier: GO:1903556
Synonyms: down regulation of TNFSF cytokine production; down regulation of tumor necrosis factor superfamily cytokine production; down-regulation of TNFSF cytokine production; down-regulation of tumor necrosis factor superfamily cytokine production; downregulation of TNFSF cytokine production; downregulation of tumor necrosis factor superfamily cytokine production
Parent terms: is a negative regulation of cytokine production; is a regulation of tumor necrosis factor superfamily cytokine production
Regulates: negatively regulates tumor necrosis factor superfamily cytokine production
Child terms with annotated genes: negative regulation of tumor necrosis factor production (89)
